Relations of Homo sapiens CD300LF in curated interaction databases, through Pathway Commons

CD300LF interacts with APP (BioGRID) [PMID 21832049]; CD300A (IntAct) [PMID 20959446]; CD300C (IntAct) [PMID 20959446]; CD300E (IntAct) [PMID 20959446]; CD300LB (IntAct) [PMID 20959446, 29051512]; CD300LD (IntAct) [PMID 22291008]; INPP5D (HPRD) [PMID 15184070]; PTPN6 (IntAct/BioGRID/HPRD) [PMID 15549731]; YAF2 (IntAct/BioGRID) [PMID 32296183].